# L-775606

Organism: Homo sapiens
Source: Probes & Drugs

Targets (6):
- HTR2C (5-hydroxytryptamine receptor 2C): biochemical pActivity 5.05
- HTR1A (5-hydroxytryptamine receptor 1A): biochemical pActivity 7.26
- HTR1F (5-hydroxytryptamine receptor 1F): biochemical pActivity 5.42
- HTR1B (5-hydroxytryptamine receptor 1B): partial agonist; biochemical pActivity 6.6; cellular pActivity 7.12
- HTR2A (5-hydroxytryptamine receptor 2A): biochemical pActivity 6.43
- HTR1D (5-hydroxytryptamine receptor 1D): biochemical pActivity 9.22; cellular pActivity 9.11
